Organism: Macaca mulatta
Source: Gene Ontology annotations
Aspect: cellular component
Evidence codes: IBA biological aspect of ancestor; IEA electronic annotation

Genes annotated directly (2):
- Mamu-DPA1: part of, IBA; IEA
- MAMU-DRA: part of, IBA; IEA

Genes annotated directly: part of, IEA; IBA (4):
MAMU-DMA, MAMU-DOA, MAMU-DPA, MAMU-DRB1

Genes annotated directly: part of, IBA (6):
A0A5F8AH81 B2M A0A5F8ASX1 A0A5F8AMA2 F7DKI0 LOC114670534

Genes annotated directly: part of, IEA (10):
MAMU-DOB, LOC100428435, LOC100429241, CD74, HLA-DQA1, MAMU-DQA1, LOC114669810, MAMU-DQB1, LOC705588, drb1

GO term: MHC class II protein complex
A transmembrane protein complex composed of an MHC class II alpha and MHC class II beta chain, and with or without a bound peptide or polysaccharide antigen.
Identifier: GO:0042613
Parent terms: is a MHC protein complex
